# hsa-miR-4503

Organism: Homo sapiens
Source: Harmonizome dataset TargetScan Predicted Nonconserved microRNA Targets
Set type: microRNA
Association: target gene-microRNA associations predicted using nonconserved miRNA seed sequences
Measurement: association by computational motif search

Genes (330):
RNF180, CAPS2, CTNNA1, CFAP20DC, UGT2A2, GTPBP10, DPH6, PCK1, ZBTB21, NCOA3, FBXL3, F13B, GNGT1, CD302, KCNJ3, ABCA10, LY75-CD302, C14orf39, DOCK11, WWC2, MID1, UGT2A1, SELENOF, AQR, AHR,
MAP10, FSCB, EFR3A, DTD2, HS3ST5, ALAS1, LMNB1, RPE65, PBLD, SPART, PSMD11, BACE2, RAB18, MAGEA3, MAGEA6, HMGA2, SPAM1, RBM12B, DKK1, IYD, CA1, RANBP2, ECM2, C9orf72, MBNL1,
NHLRC3, PLS1, SSTR1, ME2, PIGG, PLGLB1, PLGLB2, SLC9B2, KIAA0319, PPM1B, LRRC3, RNF103, KLF10, TMBIM4, AVIL, SPEF2, ENTPD1, SLC2A2, FASLG, BPTF, C1orf74, PTGR2, SERTAD4, QTRT2, SBDS,
ADGRL4, PPA1, MAML2, SHOC2, RIOX2, HIVEP3, ABCC9, FAM20B, PTPRN2, PDHA1, SEC24B, MIA2, RPL22, GREM1, L3MBTL3, LIAS, DCAF8L1, ASB5, SKP2, TRMT9B, C11orf24, VCAM1, TNMD, AGA, FLVCR1,
CTAGE1, CASP12, SMIM9, TIMM8A, GOLGA8A, PCDH17, CDH12, MMRN1, SLC25A21, CLGN, MED23, ZNF117, RNF11, PNRC2, PDK3, SLC28A3, OSTM1, GNA12, NEMF, VPS13C, ERCC6, PCDHB4, SASS6, ZNF664, BLOC1S6,
RAB14, FCGR2A, OTC, FCGR2C, EMB, RUFY2, STBD1, SLC41A2, INTS10, SC5D, SRSF8, SLC30A10, PABPC4L, CFAP97, UNC13C, MEGF10, CBLN4, FIBCD1, FAXDC2, FLJ45513, KLHL8, MYH11, ZNF689, DDHD1, C15orf61,
POC1B-GALNT4, VCF2, ZBTB33, INSM1, PIGA, PIGB, C1orf56, C6orf62, DMAC1, NIPSNAP3B, GALNT4, ACBD7, KBTBD8, FOXD1, HEMGN, UBLCP1, IFNA16, NFE2L3, DLC1, TENT2, SPATA22, GABRA5, UACA, AMOT, PAX9,
FAM153B, ZNF195, GLIPR1L1, ESCO2, TDG, RNASE11, C17orf78, EBF2, USH2A, TSLIG3A, CYBB, UBTF, UTP25, TRAPPC10, HOXA13, LACTB, VMA21, SPAST, ASB4, PCDHB7, PIK3R4, CFAP300, ZNF17, GYG2, TBXAS1,
SATB1, RPS6KC1, NALF1, FHL2, VPS13A, CDC50A, PHLDA1, DPP10, GPR34, GPBP1, SGK1, PRPSAP2, PCDHB6, PLEKHA7, RBM45, MEIOC, ST13, ZDHHC23, DNAJC25-GNG10, GNG10, TNFSF12-TNFSF13, MYCBP, ALDH6A1, PIP4P2, TRMT61B,
WDR20, SELENOI, CAV2, AFAP1L2, AP1AR, SECISBP2L, VSTM4, PWWP3B, PCDHB12, SPHKAP, CHD7, TNFSF13, TMEM201, PDCD4, SAA2, APOC3, CLDN20, SLC25A15, THOC7, MIP, MYBPC1, KIF3A, GLYAT, SLC25A27, HNRNPA0,
HSD3B2, PCSK7, MON2, NDUFA1, YIPF5, SEC24D, PHYKPL, YY2, ATP10D, PPFIA2, SRSF6, NRIP1, FGF13, GLB1L3, SYT10, SELENOT, RAB10, SEC23A, PCDHB9, SMCHD1, AMMECR1, UNC93A, GTSF1, PDPN, IFT81,
ATP7A, HOXA9, MME, GEMIN5, TUBD1, TUSC3, VPS37A, SLMAP, ANXA7, CD109, IBTK, SLC4A10, PTPRQ, ONECUT2, SERPINB11, C2orf69, PDGFC, SYNC, ZNF35, ITGAD, SSX2IP, FKTN, GPR12, CXCL13, ROBO2,
PRKAA2, SGO2, SMARCA2, CLEC3A, AK3, GABRB2, IPO9, GTF3C3, LYST, ZNF136, CLU, PARPBP, TFG, HMGN5, NXT2, PRMT6, TRNT1, AKAP19, EEF1E1, TMED7-TICAM2, ZNHIT6, SLC12A2, PGM5, MS4A7, ASPH,
TERF2, MAP4K3, TICAM2, LRRTM3, FIBIN

Link: http://www.targetscan.org/cgi-bin/targetscan/vert_70/targetscan.cgi?mirg=hsa-miR-4503
